Gonorrhea
Homo sapiens, Enrichr library DisGeNET

Set type: genes associated with a disease
Resource: https://www.disgenet.org

Genes (55):
- ABCA4 (ATP binding cassette subfamily A member 4)
- ABHD5 (abhydrolase domain containing 5, lysophosphatidic acid acyltransferase)
- ARPP21 (cAMP regulated phosphoprotein 21)
- ATN1 (atrophin 1)
- C4BPA (complement component 4 binding protein alpha)
- C4BPB (complement component 4 binding protein beta)
- CAT (catalase)
- CAV1 (caveolin 1)
- CCL4 (C-C motif chemokine ligand 4)
- CCL4L1 (C-C motif chemokine ligand 4 like 1)
- CCL4L2 (C-C motif chemokine ligand 4 like 2)
- CDCA5 (cell division cycle associated 5)
- CDS1 (CDP-diacylglycerol synthase 1)
- CEACAM3 (CEA cell adhesion molecule 3)
- CFH (complement factor H)
- CXCL8 (C-X-C motif chemokine ligand 8)
- CYLD (CYLD lysine 63 deubiquitinase)
- DOCK3 (dedicator of cytokinesis 3)
- FURIN (furin, paired basic amino acid cleaving enzyme)
- GNA12 (G protein subunit alpha 12)
- HSPG2 (heparan sulfate proteoglycan 2)
- IFIH1 (interferon induced with helicase C domain 1)
- IGHA1 (immunoglobulin heavy constant alpha 1)
- IL10 (interleukin 10)
- IL17A (interleukin 17A)
- IL1B (interleukin 1 beta)
- IL2 (interleukin 2)
- IL6 (interleukin 6)
- KIF26B (kinesin family member 26B)
- LTF (lactotransferrin)
- LY6E (lymphocyte antigen 6 family member E)
- MATN1 (matrilin 1)
- MED1 (mediator complex subunit 1)
- MFT2 (Trichoepithelioma, multiple familial, 2)
- MIR93 (microRNA 93)
- NME1 (NME/NM23 nucleoside diphosphate kinase 1)
- NOD1 (nucleotide binding oligomerization domain containing 1)
- NOD2 (nucleotide binding oligomerization domain containing 2)
- PEBP1 (phosphatidylethanolamine binding protein 1)
- PKD1 (polycystin 1, transient receptor potential channel interacting)
- POR (cytochrome p450 oxidoreductase)
- PPBP (pro-platelet basic protein)
- RICTOR (RPTOR independent companion of MTOR complex 2)
- SDC2 (syndecan 2)
- SKP2 (S-phase kinase associated protein 2)
- SLPI (secretory leukocyte peptidase inhibitor)
- SPACA9 (sperm acrosome associated 9)
- SPG21 (SPG21 abhydrolase domain containing, maspardin)
- SULT2A1 (sulfotransferase family 2A member 1)
- TFRC (transferrin receptor)
- TLR4 (toll like receptor 4)
- TNMD (tenomodulin)
- TTR (transthyretin)
- URI1 (URI1 prefoldin like chaperone)
- ZAP70 (zeta chain of T cell receptor associated protein kinase 70)
